# L-tyrosine biosynthetic process

Organism: Candidozyma auris
Source: Gene Ontology annotations
Aspect: biological process
Evidence codes: IEA electronic annotation

The chemical reactions and pathways resulting in the formation of tyrosine, an aromatic amino acid, 2-amino-3-(4-hydroxyphenyl)propanoic acid.

Genes annotated directly (1):
- CJI97_001216: acts upstream of or within, IEA

Identifier: GO:0006571
Synonyms: tyrosine anabolism; tyrosine biosynthesis; tyrosine formation; tyrosine synthesis
Parent terms: is a aromatic amino acid biosynthetic process; is a erythrose 4-phosphate/phosphoenolpyruvate family amino acid biosynthetic process
